Organism: Caenorhabditis elegans
Source: Alliance of Genome Resources disease annotations
Evidence codes: IEA electronic annotation

Associated genes (7):
- C05C9.1 (BPI2 domain-containing protein): marker via orthology, IEA based on Lbp (Rno)
- C06E8.5 (Lipid-binding serum glycoprotein C-terminal domain-containing protein): marker via orthology, IEA based on Lbp (Rno)
- C32F10.8 (alanine transaminase): marker via orthology, IEA based on Gpt (Rno)
- F01G10.10 (BPI2 domain-containing protein): marker via orthology, IEA based on Lbp (Rno)
- hmg-1.2 (High mobility group protein 1.2): marker via orthology, IEA based on Hmgb1 (Rno)
- pcn-1 (Proliferating cell nuclear antigen): marker via orthology, IEA based on Pcna (Rno)
- T19C3.5 (LBP/BPI/CETP family protein): marker via orthology, IEA based on Lbp (Rno)

Further genes annotated to more specific terms (9):
abts-1, abts-2, abts-3, abts-4, add-1, add-2, spc-1, unc-44, unc-70

Disease: obstructive jaundice
A cholestasis characterized by yellowish pigmentation of the skin and sclera due to high bilirubin levels resulting from biliary tract obstruction.
Identifier: DOID:13603
Synonyms: cholestatic jaundice; cholestatic jaundice syndrome; mechanical jaundice; obstructive hyperbilirubinemia
Parent terms: is a cholestasis; is a Jaundice
Child terms with annotated genes: hereditary spherocytosis (9)
